Organism: Homo sapiens
Source: ChEA3 tissue library, osteoblast
Content: genes co-expressed with the factor in samples of this tissue

Co-expressed genes (300):
KCNQ5, MEX3B, MAK16, TUBB2A, PKP1, TRPC3, ZBTB2, CORO1C, CEP83, RNASEH1, CHST6, ELN, RIOK1, SMIM15, TAFA1, TRIP4, RRP15, NECAB2, HES1, KBTBD8, EDA, PAK1IP1, SEZ6L, SNTG2, RP11-90K18.1,
ZNF93, TACC2, PUM3, FCRLA, MT1HL1, RP11-317F20.2, DBNDD2, SEH1L, GTF3C6, AARSD1, MAP1B, PIGW, PBDC1, TRAK1, PLEKHO1, TPMT, SPZ1, OTUD7A, SLC35B1, RP11-677O4.4, FABP3, MTND5P7, PAGE3, RP11-817O13.1, TRAV26-2,
ADAMTS4, CSNK1A1P3, ZNF469, SNRPCP13, SRSF12, IWS1, RP11-989E6.13, SETP1, RAD23BP2, PALD1, MPC1, AGO2, ENOPH1, NIFK, RPSAP70, KRT75, EIF3J, MCUR1, ELFN1, SPSB4, BEND3, DR1, CDR1, LTV1, RP11-265D19.6,
KATNBL1, RP11-79D8.2, UTP14A, ALKBH3, HMGN2P30, CD93, GNPNAT1, RP11-729L2.2, FCRLB, STK32B, MRPS33P2, IQCB1, DLAT, CYCSP25, ADCY1, HIGD1AP17, UQCRFS1P2, THSD4, RTRAF, TCHP, RP11-323A7.1, PIGX, MRPL3, MICALL1, RP11-690C23.4,
HSPD1P6, GTPBP4, ELMO1, COL5A3, GGCT, BDP1, LMX1B, AMD1, SERBP1, BCL7A, TRA2B, DDX1, ACCSL, EN1, CYB5R2, VWF, RP11-465I4.3, SUCLA2P3, CYP4F29P, NHP2P2, BCL11A, CCDC112, PWP1, RHOC, FAM178B,
AC008914.1, JAG1, RBPMS2P1, CEP41, SLCO5A1, MTND5P18, CHMP3, WDR89, TIMM17A, PFDN1, SETD3, SLC1A4, KNOP1P4, PRMT2IP, RP11-956J14.2, PHLDA2, UBE2K, RWDD4, TSEN15, GLRX2, OPCML, HES5, MAMLD1, BAZ1A, GDF3,
ABCE1, EIF3A, STRAP, DSTNP5, SLC25A33, NRAS, CDH18, INO80C, DHRS4L2, TTLL11, ZIC5, PTPN11, ADAMTS2, GMFB, AIMP2, RIOX2, CYCS, AIMP1, CREB3L1, ASS1P12, ABC13-47488600E17.1, RP11-730A19.5, RP11-115D7.3, RP11-654E17.2, ZC3H15,
TEAD4, LRTM3, DDX21, LRRC40, TJP2, LINC02693, NANOS3, C1QTNF5, LOC102724594, BACH2, DUSP12, NOP58, FAM25BP, ZNF271P, FGFRL1, ZIM2, DCUN1D5, SNX25P1, RBM3, H1-9P, GPATCH4, EMP3, LRRCC1, KRT8P14, DSP,
CTC-756D1.1, FABP5, CYTH3, AGAP2, ICA1, LEO1, SEC61B, TRIM44, CCT6A, SLC18A2, MAD1L1, TPM4, SIGLEC7, BMAL2, FOXC2, RP11-426L16.10, DUSP15, AATF, MVD, WWTR1, FGD5, OSTF1, RRS1, PREB, TYW3,
OSBPL6, BACC1, TMEM65, YIF1B, RADIL, POLR1G, SLC30A3, ARPC2, DDX18, PLBD1, PSPH, LPCAT4, CNRIP1, UGDH, AP1S2, CEP15, MVK, SOX6, MRM2, MTRF1L, UCHL5, GUF1, YRDC, CHMP6, ALX1,
YWHAH, RPS28P7, RP11-335F8.2, CHSY3, SMCO4, RP13-347D8.7, SNRPB2, SLC25A15, HDDC2, RP11-849F2.10, ZNF639, S100A16, AP3M2, PCGF6, CCNYL1, OLFM2, EIF5B, RP11-510M2.4, HSPA8P4, SMN2, TRIM5, HABP4, KCNK9, ZNF670, CTNND2,
NEFM, LTC4S, MRPL19, RABIF, SRFBP1, STRBP, RP11-572P18.1, TUBB3, ETS1, NXN, TXNDC2, SOX11, GNL2, COA7, PHF14, ENPEP, EMILIN2, MRPS35, AP3S1, EIF1, R3HCC1, SLC12A6, HMGN1P4, ELAC1, EBNA1BP2

Transcription factor: ERG (ETS transcription factor ERG)
